production of small RNA involved in gene silencing by RNA (GO:0070918)
Drosophila melanogaster, FlyEnrichr library GO Biological Process 2018

Set type: genes annotated to a Gene Ontology biological process

Genes (14):
Hen1 Dcr-1 NiPp1 mRpL44 loqs drosha AGO1 CG17168 Dcr-2 cuff Cbp80 AGO2 Cbp20 r2d2
